ndufs1
Homo sapiens, Harmonizome dataset GeneRIF Biological Term Annotations

NADH dehydrogenase (ubiquinone) Fe-S protein 1, 75kDa (NADH-coenzyme Q reductase). The protein encoded by this gene belongs to the complex I 75 kDa subunit family. Mammalian complex I is composed of 45 different subunits. It locates at the mitochondrial inner membrane. This protein has NADH dehydrogenase activity and oxidoreductase activity. It transfers electrons from NADH to the respiratory chain. The immediate electron acceptor for the enzyme is believed to be ubiquinone. This protein is the largest subunit of complex I and it is a component of the iron-sulfur (IP) fragment of the enzyme. It may form part of the active site crevice where NADH is oxidized. Mutations in this gene are associated with complex I deficiency. Several transcript variants encoding different isoforms have been found for this gene. [provided by RefSeq, Jan 2011] (NCBI Entrez Gene Database, 4719)

Set type: biological term
Association: gene-biological term associations from literature-supported statements describing functions of genes
Measurement: association by literature curation

Genes (2):
NDUFS4, NDUFS1
